# LINC02660

Organism: Homo sapiens
Source: Enrichr library lncHUB lncRNA Co-Expression
Set type: genes whose expression correlates most with the named gene across public RNA-seq samples
Resource: https://amp.pharm.mssm.edu/lnchub/

Genes (100):
ARHGAP10, PSG7, MYL9, KRT7, SYT8, NTF4, MSRB3, GLRA4, UPK3B, CDC42EP3, HACD1, COL4A6, GPR21, LMOD1, PAQR7, LVRN, PDLIM3, OSR1, TSPAN2, DSTN, S1PR5, TRIP10, PLA2G2F, TUBB6, RND3,
TRIML1, ANXA8, ACTN1, FBXO32, PLSCR3, UNC45A, TCEAL9, KRT19, FHL2, MYH11, MYLK, PROSER2, RASL12, OR5P3, NEXN, TEAD3, HCAR3, NIBAN1, SGCA, PPP1R13L, MAMDC2, CAVIN1, CALB2, SNCG, UPK1B,
CSRP1, OXTR, ADIRF, SNX33, BTBD16, OR10A3, TAGLN, CASQ2, RAB40A, PSG6, ACTA2, MRGPRF, SETMAR, EOGT, PIM1, USP31, PLEKHN1, ANXA8L1, TMEM43, PCSK7, ITLN1, JPH2, FLNA, VGLL1, ANKRD65,
HSD3B1, RTL3, SSH3, SH3GLB2, CPA4, KCNMB1, PTGIS, TPM1, OR10A6, SLMAP, CNN1, RABGAP1, ASB2, ARHGAP23, TINAGL1, CLMB, KCNG1, EFEMP1, TPM2, PTGES, TGFB1I1, CCDC9B, SYNM, PADI3, AOC3
